Organism: Saccharomyces cerevisiae S288C
Source: Gene Ontology annotations
Aspect: cellular component
Evidence codes: IPI physical interaction

Genes annotated directly (2):
- MLH3 (mismatch repair protein MLH3): part of, IPI PMID:10570173; IPI with MLH1 PMID:10570173; IPI with MLH1 PMID:9770499
- MLH1 (mismatch repair ATPase MLH1): part of, IPI PMID:10570173; IPI with MLH3 PMID:10570173; IPI with MLH3 PMID:9770499

GO term: MutLgamma complex
A heterodimer involved in the recognition of base-base and small insertion/deletion mismatches. In S. cerevisiae the complex consists of two subunits, Mlh1 and Mlh3.
Identifier: GO:0097587
Parent terms: is a mismatch repair complex
